SP1 (Homo sapiens): relations recorded in curated interaction databases

SP1 interacts with AAMP (BIND) [PMID 15780936]; AATF (IntAct/BioGRID/HPRD) [PMID 12847090]; ABCB1 (BioGRID) [PMID 23133566]; ABCD3 (IntAct/BioGRID) [PMID 35140242]; ABL1 (IntAct) [PMID 17474147]; ACD (BIND) [PMID 3040262]; ACR (BIND) [PMID 14980218]; ACTBL2 (BioGRID) [PMID 22266860]; ACTC1 (BioGRID) [PMID 22266860]; ACTG1 (BioGRID) [PMID 22266860]; ADIPOQ (BIND) [PMID 15619633]; AFG1L (BIND) [PMID 11314031, 15674334]; AHR (BioGRID/HPRD) [PMID 10471301]; AKAP12 (BIND) [PMID 11314031, 15674334]; AKT1 (BioGRID) [PMID 15342781]; AKT1S1 (BIND) [PMID 15838506]; ALDH8A1 (BIND) [PMID 11314031, 15674334]; ANXA2 (BioGRID) [PMID 22266860]; AP1B1 (BIND) [PMID 14980218]; AP1M1 (BioGRID) [PMID 35831314]; APOA1 (BIND) [PMID 11988536]; AR (IntAct/BioGRID/HPRD) [PMID 10809237, 15661808, 16728402, 17984071, 23369005]; ARHGAP21 (IntAct/BioGRID) [PMID 20195357]; ARID4A (BioGRID) [PMID 35831314]; ARID4B (IntAct/BioGRID) [PMID 35140242].
SP1 interacts with ARNT (BioGRID/HPRD) [PMID 10471301]; ARPC4 (BIND) [PMID 15619633]; ASCC2 (BIND) [PMID 14980218]; ASH2L (IntAct/BioGRID) [PMID 12670868, 35831314]; ASIC4 (BIND) [PMID 15780936]; ATAD3A (IntAct/BioGRID) [PMID 35140242]; ATF2 (BIND) [PMID 15546613]; ATF7IP (BIND/IntAct/BioGRID/HPRD) [PMID 10976766, 15691849, 16314315, 19106100]; ATF7IP2 (BIND/BioGRID/HPRD) [PMID 15691849]; ATG16L1 (BioGRID) [PMID 30196744]; ATM (BIND) [PMID 11988536]; ATP5PO (BIND) [PMID 14980218]; AXIN1 (BioGRID) [PMID 30181396]; BAG2 (BioGRID) [PMID 33961781]; BAGE3 (BIND) [PMID 14980218]; BANF1 (IntAct/BioGRID) [PMID 35140242]; BAP1 (BioGRID) [PMID 35584569]; BAX (BIND) [PMID 15838506]; BBC3 (BIND) [PMID 15838506]; BCL11B (BioGRID) [PMID 15849318]; BCL2L11 (BIND) [PMID 15780936]; BCL6 (BIND/HPRD) [PMID 12004059, 15531890]; BCOR (BioGRID/HPRD) [PMID 15878880]; BID (BIND) [PMID 14980218]; BIK (BIND) [PMID 14980218].
SP1 interacts with BIRC2 (BIND) [PMID 11988536]; BIRC3 (BIND) [PMID 11988536]; BLVRB (BIND) [PMID 15838506]; BRCA1 (BIND/BioGRID/HPRD) [PMID 10720440, 12706836, 17766039]; BRCA2 (BioGRID) [PMID 18769160]; BRD2 (BIND) [PMID 11314031, 15674334]; BRWD1 (BIND) [PMID 14980218]; BTRC (BioGRID) [PMID 19372209, 30181396]; CABP1 (IntAct) [PMID 20195357]; CACNB3 (BIND) [PMID 15550242]; CAD (IntAct/BioGRID) [PMID 35140242]; CAGE1 (BIND) [PMID 11314031, 15674334]; CALM1 (BioGRID) [PMID 22266860]; CALM2 (BioGRID) [PMID 22266860]; CALM3 (BioGRID) [PMID 22266860]; CALU (IntAct/BioGRID) [PMID 35140242]; CAPZB (BioGRID) [PMID 22266860, 35271311]; CASP3 (BioGRID/HPRD) [PMID 10103059]; CASP6 (BioGRID) [PMID 10103059]; CASP7 (BioGRID) [PMID 10103059]; CBX5 (BioGRID) [PMID 15849318]; CCDC14 (BIND) [PMID 15619633]; CCN2 (BIND) [PMID 11314031, 15674334]; CCNA1 (BioGRID) [PMID 11598016]; CCNA2 (BioGRID) [PMID 11237594, 11598016, 16575904].
SP1 interacts with CCNB1 (BioGRID) [PMID 22266860, 25398907]; CCND1 (BIND/BioGRID/HPRD) [PMID 10850422, 11988536, 35831314]; CCND2 (BIND) [PMID 15550242]; CD2 (HPRD) [PMID 7933095]; CD209 (BIND) [PMID 15838506]; CD82 (BIND) [PMID 11988536]; CDC25C (BIND) [PMID 15574328]; CDC42BPA (IntAct/BioGRID) [PMID 35140242]; CDC42BPB (BioGRID) [PMID 22266860]; CDC42EP5 (BIND) [PMID 15838506]; CDCA3 (BIND) [PMID 15550242]; CDH1 (BIND) [PMID 3040262]; CDH13 (BIND) [PMID 3040262]; CDK1 (BioGRID) [PMID 22266860, 25398907]; CDK2 (BioGRID) [PMID 11598016]; CDK4 (BIND/BioGRID) [PMID 15550242, 18769160]; CDKN1A (BIND) [PMID 11314031, 15674334, 15780936]; CDKN1B (BIND) [PMID 15550242]; CDKN2A (IntAct/DIP/BioGRID) [PMID 21555589]; CEBPB (BioGRID/HPRD) [PMID 12665574, 12847250, 16651265]; CELSR1 (BIND) [PMID 14980218]; CENPN (BIND) [PMID 3040262]; CFAP298 (BIND) [PMID 14980218]; CGAS (BIND) [PMID 11314031, 15674334]; CHD3 (IntAct) [PMID 20195357].
SP1 interacts with CITED2 (BIND) [PMID 11314031, 15674334]; CLASP2 (BIND) [PMID 15619633]; CLCN1 (BIND) [PMID 14657503]; CLU (BIND) [PMID 15674334]; CNGB3 (BIND) [PMID 15674334]; CNOT3 (BIND) [PMID 15838506]; CNR1 (BIND) [PMID 11314031, 15674334]; CNTLN (BioGRID) [PMID 22266860]; COL3A1 (BioGRID) [PMID 22266860]; COX5B (BIND) [PMID 15780936]; CPNE5 (BIND) [PMID 15780936]; CREB1 (BIND) [PMID 15780936]; CREBBP (BIND/BioGRID) [PMID 15616580, 16050810, 16734381, 20072153, 22266860, 25294805]; CRK (IntAct) [PMID 17474147]; CRX (BioGRID) [PMID 15781457]; CRYZL1 (BIND) [PMID 14980218]; CSNK1E (BIND) [PMID 14980218]; CSNK2A1 (HPRD) [PMID 9153193]; CSTF3 (BIND) [PMID 11988536]; CTBP1 (BioGRID) [PMID 16036112, 35831314]; CTCFL (BioGRID) [PMID 17260018, 25363021]; CTDSPL (BIND) [PMID 15619633]; CTF1 (BIND) [PMID 3040262]; CTNNB1 (BioGRID) [PMID 24798214, 30181396]; CTSD (BIND) [PMID 11988536].
SP1 interacts with CUL3 (BioGRID) [PMID 35563538]; CYB5R3 (BIND) [PMID 14980218]; CYTH2 (BIND) [PMID 15838506]; DBN1 (BioGRID) [PMID 22266860]; DCAF6 (BioGRID) [PMID 17984071]; DCN (BIND) [PMID 15550242]; DDB2 (BIND) [PMID 11988536]; DDX11 (BIND) [PMID 15550242]; DDX18 (BIND) [PMID 15780936]; DDX3X (BioGRID) [PMID 16818630]; DDX5 (IntAct/BioGRID) [PMID 20195357]; DEAF1 (BioGRID) [PMID 23825960]; DECR2 (BIND) [PMID 3040262]; DEPDC5 (BIND) [PMID 14980218]; DES (BioGRID) [PMID 22266860]; DLG2 (BIND) [PMID 11988536]; DLX4 (IntAct) [PMID 21297662]; DMC1 (BIND) [PMID 14980218]; DMPK (BIND) [PMID 14657503]; DNAJC28 (BIND) [PMID 14980218]; DNAJC3 (BioGRID) [PMID 35831314]; DNMT1 (BioGRID) [PMID 17124180]; DPP9 (BIND) [PMID 15838506]; DROSHA (IntAct) [PMID 10976766]; DSCAM (BIND) [PMID 14980218].
SP1 interacts with DYNC1H1 (IntAct/BioGRID) [PMID 35140242]; E2F1 (BIND/IntAct/BioGRID/HPRD) [PMID 8657141, 8657142, 10409740, 10547281, 11799066, 11799067]; E2F2 (BIND/HPRD) [PMID 8657141, 8657142]; E2F3 (BIND/IntAct/HPRD) [PMID 8657141, 22157815]; E2F4 (BIND) [PMID 11799066, 11799067, 15525513, 15782160]; EBAG9 (BIND) [PMID 15674334]; EEF1A1 (BIND) [PMID 11314031, 15674334]; EGR1 (BIND/IntAct/BioGRID/HPRD) [PMID 12569082, 20121949]; EHD1 (BIND) [PMID 11988536]; EHD3 (BIND) [PMID 15780936]; EIF4ENIF1 (BIND) [PMID 14980218]; ELF1 (IntAct/BioGRID/HPRD) [PMID 10976766]; ELP3 (BIND) [PMID 15616580]; EMD (IntAct/BioGRID) [PMID 35140242]; ENO2 (BIND) [PMID 15550242]; ENPP2 (BIND) [PMID 15674334]; EP300 (BIND/DIP/BioGRID/HPRD) [PMID 10362258, 10651903, 10899165, 11030335, 11517158, 12200149 and 15 more]; EPAS1 (IntAct/BioGRID) [PMID 17024177, 22402494]; EPHA3 (BIND) [PMID 15619633]; ERC1 (BIND) [PMID 15550242]; ERCC1 (BIND) [PMID 15838506]; ERCC2 (BIND) [PMID 15838506]; ERCC3 (BIND) [PMID 15780936]; ERLIN2 (IntAct/BioGRID) [PMID 35140242]; ESR1 (IntAct/BioGRID/HPRD) [PMID 9328340, 9611253, 10681512, 15084343, 15557281, 15637147 and 8 more].
SP1 interacts with ESR2 (BIND/BioGRID/HPRD) [PMID 10681512, 18765668]; ESRRA (BioGRID) [PMID 16439465]; ESRRB (BioGRID) [PMID 16439465]; ESRRG (BioGRID) [PMID 16439465]; ETS1 (BioGRID/HPRD) [PMID 15001984, 25363021]; EVA1C (BIND) [PMID 14980218]; EXOSC10 (IntAct) [PMID 20195357]; EXT1 (BIND) [PMID 15674334]; EZR (BIND) [PMID 11314031, 15674334]; FAM234A (BIND) [PMID 3040262]; FAT1 (IntAct/BioGRID) [PMID 35140242]; FBN1 (IntAct/BioGRID) [PMID 35140242]; FBN2 (IntAct/BioGRID) [PMID 35140242]; FBXO7 (BIND) [PMID 14980218]; FGF4 (BIND) [PMID 11988536]; FGFR1 (BIND) [PMID 15674334]; FGFR1OP2 (BioGRID) [PMID 22266860]; FHIT (BIND) [PMID 15619633]; FHL1 (BioGRID) [PMID 22266860, 33053208]; FHL2 (IntAct/DIP/BioGRID) [PMID 16624878, 33961781]; FKBP15 (BioGRID) [PMID 22266860]; FKBP4 (BioGRID) [PMID 35831314]; FLI1 (BIND) [PMID 11988536]; FLRT1 (BIND) [PMID 11988536]; FOSB (BIND) [PMID 15838506].
SP1 interacts with FOSL1 (BIND) [PMID 11988536]; FOXM1 (BioGRID) [PMID 23635401]; FOXO3 (BIND) [PMID 11314031, 15084260, 15674334]; FOXP4 (BIND) [PMID 11314031, 15674334]; FUT3 (BIND) [PMID 15838506]; FYN (IntAct) [PMID 17474147]; GABPA (IntAct/BioGRID/HPRD) [PMID 11237613]; GAK (IntAct/BioGRID) [PMID 26496610]; GAL (BIND) [PMID 11988536]; GAL3ST1 (BIND) [PMID 14980218]; GAP43 (BIND) [PMID 15619633]; GAPDH (BIND) [PMID 15550242]; GARS1 (BioGRID) [PMID 33961781]; GART (BIND) [PMID 14980218]; GATA1 (BioGRID) [PMID 12239153]; GATA3 (DIP/BioGRID) [PMID 17075044, 18338249]; GATA4 (BioGRID) [PMID 14988427, 21184844]; GATA6 (BioGRID) [PMID 14988427, 21076612]; GBP1 (BioGRID) [PMID 22266860]; GDF15 (BIND) [PMID 15838506]; GET1 (BIND) [PMID 14980218]; GIPC1 (BIND) [PMID 15838506]; GJA1 (BIND) [PMID 11314031, 15674334]; GJB1 (BIND) [PMID 15550242]; GLUD1 (IntAct/BioGRID) [PMID 35140242].
SP1 interacts with GMPPA (BIND) [PMID 15780936]; GNL3 (IntAct/BioGRID) [PMID 35140242]; GPI (BIND) [PMID 15838506]; GPS1 (BIND) [PMID 14980218]; GRB2 (IntAct) [PMID 17474147]; GSG1 (BIND) [PMID 15550242]; GSK3B (BioGRID) [PMID 30181396]; GSTP1 (BIND) [PMID 11988536]; GTF2A1 (BioGRID) [PMID 32115405]; GTF2B (DIP) [PMID 7824954]; GTF2E2 (BIND) [PMID 15674334]; GTF2H1 (BIND) [PMID 11988536]; GTF2IRD1 (IntAct/BioGRID) [PMID 26275350]; GYPC (BIND) [PMID 15780936]; H2AC6 (BIND) [PMID 11314031, 15674334]; H2BC11 (BIND) [PMID 11314031, 15674334]; H2BC13 (BIND) [PMID 11314031, 15674334]; H3-3A (BIND) [PMID 15616580]; H3-3B (BIND) [PMID 15616580]; H3-4 (BIND) [PMID 16025112]; H4C1 (BIND/BioGRID) [PMID 15616580, 30804502]; H4C11 (BIND/BioGRID) [PMID 15616580, 30804502]; H4C12 (BIND/BioGRID) [PMID 15616580, 30804502]; H4C13 (BIND/BioGRID) [PMID 15616580, 30804502]; H4C14 (BIND/BioGRID) [PMID 15616580, 30804502].
SP1 interacts with H4C15 (BIND/BioGRID) [PMID 15616580, 30804502]; H4C16 (BIND/BioGRID) [PMID 15616580, 30804502]; H4C2 (BIND/BioGRID) [PMID 15616580, 30804502]; H4C3 (BIND/BioGRID) [PMID 15616580, 30804502]; H4C4 (BIND/BioGRID) [PMID 15616580, 30804502]; H4C5 (BIND/BioGRID) [PMID 15616580, 30804502]; H4C6 (BIND/BioGRID) [PMID 15616580, 30804502]; H4C8 (BIND/BioGRID) [PMID 15616580, 30804502]; H4C9 (BIND/BioGRID) [PMID 15616580, 30804502]; HBB (BIND) [PMID 11988536]; HBE1 (BIND) [PMID 11988536]; HBZ (BioGRID) [PMID 18078517]; HCFC1 (IntAct/BioGRID/HPRD) [PMID 10976766, 12670868, 35831314]; HDAC1 (IntAct/DIP/BioGRID/HPRD) [PMID 10409740, 11517158, 11896613, 12091390, 12176973, 12200149 and 23 more]; HDAC2 (IntAct/BioGRID/HPRD) [PMID 12091390, 12151407, 12176973, 15713621, 16036112, 17312152 and 5 more]; HDAC3 (BioGRID) [PMID 16298343]; HDAC4 (BioGRID) [PMID 18632985, 18850004]; HDAC7 (BIND) [PMID 15550242]; HDGF (BioGRID) [PMID 35831314]; HERPUD1 (BIND) [PMID 15674334]; HESX1 (BIND) [PMID 15619633]; HEY1 (BIND) [PMID 15674334]; HIC1 (BioGRID) [PMID 23704280]; HIF1A (BIND/IntAct/BioGRID/HPRD) [PMID 12228247, 15780936, 17024177, 17418410]; HINT1 (BioGRID) [PMID 19112177].
SP1 interacts with HLA-A (BIND) [PMID 11314031, 15674334]; HLTF (BioGRID) [PMID 10391891]; HMGA1 (IntAct/BioGRID/HPRD) [PMID 12665574, 20335021]; HMGN1 (BIND) [PMID 14980218]; HMOX1 (BIND) [PMID 14980218]; HNF4A (BioGRID/HPRD) [PMID 15651981, 19115260, 888800000920]; HOXC10 (BIND) [PMID 15550242]; HOXC11 (IntAct/BioGRID) [PMID 20211142]; HOXC8 (BIND) [PMID 15550242]; HSP90AA1 (BioGRID) [PMID 16118214, 19245816, 35831314]; HSPA4 (IntAct/BioGRID) [PMID 35140242, 35831314]; HSPA4L (IntAct/BioGRID) [PMID 35140242]; HSPA5 (BioGRID) [PMID 35831314]; HSPA8 (BioGRID/HPRD) [PMID 10976766, 23333597, 35831314]; HSPA9 (BioGRID) [PMID 22266860]; HSPB1 (BioGRID) [PMID 31615977]; HSPH1 (IntAct/BioGRID) [PMID 35140242]; HTT (BIND/IntAct/BioGRID/HPRD) [PMID 11839795, 11988536, 30886048]; ICAM1 (BIND/BioGRID) [PMID 15838506, 25879517]; IER2 (BIND) [PMID 15838506]; IFI16 (IntAct/BioGRID) [PMID 22291595]; IFNAR1 (BIND) [PMID 14980218]; IFNGR2 (BIND) [PMID 14980218]; IGF2 (BIND) [PMID 11988536]; IGF2-AS (BIND) [PMID 11988536].
SP1 interacts with IGFBP2 (BIND) [PMID 15780936]; IGFBP6 (BIND) [PMID 15550242]; IL10RB (BIND) [PMID 14980218]; IL11 (BIND) [PMID 15838506]; IL1B (BIND/BioGRID) [PMID 15780936, 22455954]; INSR (BIND) [PMID 15838506]; IPO8 (BIND) [PMID 15550242]; ITFG1 (BioGRID) [PMID 25437307]; ITGAX (BIND) [PMID 3040262]; ITPR3 (BIND) [PMID 11314031, 15674334]; ITSN1 (BIND) [PMID 14980218]; JUN (BIND/BioGRID/HPRD) [PMID 10506225, 10973489, 15546613, 16478997, 17215518, 25879517 and 1 more]; JUNB (BIND) [PMID 15838506]; JUND (BIND) [PMID 15838506]; KAT2B (BioGRID) [PMID 15647279, 16050810]; KAT5 (DIP) [PMID 18003922]; KCNAB1 (BIND) [PMID 15619633]; KCNJ14 (BIND) [PMID 15838506]; KCNJ15 (BIND) [PMID 14980218]; KEAP1 (BioGRID) [PMID 33895141]; KIF1A (IntAct/BioGRID) [PMID 20195357]; KLF10 (IntAct/BioGRID/HPRD) [PMID 10976766, 15087465]; KLF4 (BioGRID/HPRD) [PMID 9651398, 12034813, 22282354]; KLF6 (BioGRID/HPRD) [PMID 12433697, 22169644, 24130502, 25879517]; KLF8 (IntAct/BioGRID) [PMID 35140242].
SP1 interacts with KLF9 (BioGRID) [PMID 17717078]; KLK3 (BIND) [PMID 15838506]; KMT2A (BIND/BioGRID) [PMID 15960974, 28094252]; KRT18 (BioGRID) [PMID 35831314]; KRT6B (BIND) [PMID 15550242]; KRT8 (BIND) [PMID 15550242]; KRTAP6-3 (BIND) [PMID 14980218]; LAMA4 (BIND) [PMID 11314031, 15674334]; LAPTM4A (BIND) [PMID 15780936]; LCA5L (BIND) [PMID 14980218]; LDB1 (BioGRID) [PMID 12239153]; LENG1 (BIND) [PMID 15838506]; LENG8 (BIND) [PMID 15838506]; LENG9 (BIND) [PMID 15838506]; LGALS3BP (IntAct/BioGRID) [PMID 35140242]; LIG1 (BIND) [PMID 15838506]; LIMS1 (BIND) [PMID 15780936]; LINC00479 (BIND) [PMID 14980218]; LMNB2 (BIND) [PMID 15838506]; LMO1 (BIND) [PMID 11988536]; LMO2 (BioGRID) [PMID 12239153]; LMO7 (BioGRID) [PMID 22266860]; LRP1B (BIND) [PMID 15780936]; LRP2 (IntAct/BioGRID) [PMID 35140242]; LTF (BIND) [PMID 15619633].
SP1 interacts with LUC7L (BIND) [PMID 3040262]; LUZP1 (BioGRID) [PMID 22266860]; MAN1A2 (IntAct) [PMID 20195357]; MANF (BIND) [PMID 15619633]; MAP1LC3A (IntAct/BioGRID) [PMID 35044719]; MAP3K7 (BIND) [PMID 11314031, 15674334]; MAPK1 (BioGRID/HPRD) [PMID 11904305, 17889508]; MAPK11 (IntAct) [PMID 14676314]; MAPK14 (BioGRID) [PMID 18419748]; MAPK3 (BioGRID/HPRD) [PMID 11904305, 17889508, 35831314]; MAPK8 (BioGRID) [PMID 19245816, 25398907]; MAPKAPK3 (BIND) [PMID 15619633]; MARS1 (BIND) [PMID 15550242]; MAX (DIP) [PMID 18003922]; MBD1 (BioGRID) [PMID 25363021]; MDFI (BIND) [PMID 11314031, 15674334]; MDM2 (BIND/BioGRID) [PMID 15550242, 22378045]; ME1 (BIND) [PMID 11314031, 15674334]; MECP2 (BioGRID) [PMID 15109260, 20385708]; MEF2C (BioGRID/HPRD) [PMID 9748305]; MEF2D (BioGRID/HPRD) [PMID 12213324]; MEIS1 (BIND) [PMID 15780936]; MEIS2 (BioGRID) [PMID 22028617]; MEN1 (BIND) [PMID 11988536]; METAP2 (BIND) [PMID 15550242].
SP1 interacts with MIER1 (BioGRID/HPRD) [PMID 15117948, 35831314]; MIS18A (BIND) [PMID 14980218]; MIS18BP1 (HPRD) [PMID 10976766]; MKI67 (IntAct/BioGRID) [PMID 26949251]; MKRN2 (BIND) [PMID 15619633]; MLH1 (BIND) [PMID 15619633]; MME (BIND) [PMID 15619633]; MMP1 (BIND) [PMID 11988536]; MMP2 (BIND) [PMID 3040262]; MNAT1 (BioGRID) [PMID 22266860]; MORC2 (BIND) [PMID 14980218]; MPG (BIND) [PMID 3040262]; MPV17 (BIND) [PMID 15780936]; MRPL23 (BIND) [PMID 11988536]; MSH2 (BIND) [PMID 15780936]; MSH6 (BIND) [PMID 15780936]; MSX1 (BioGRID/HPRD) [PMID 10215616]; MT-ATP6 (IntAct) [PMID 10976766]; MT-ND4 (IntAct) [PMID 10976766]; MT-ND5 (IntAct) [PMID 10976766]; MT2A (BIND) [PMID 3040262]; MT3 (BIND) [PMID 3040262]; MTO1 (BIND) [PMID 11314031, 15674334]; MTREX (HPRD) [PMID 14676314]; MTUS1 (BIND) [PMID 15674334].
SP1 interacts with MVP (BIND) [PMID 3040262]; MYADM (BIND) [PMID 15838506]; MYC (BIND/IntAct/BioGRID/HPRD) [PMID 11274368, 12857727, 15674334, 15780936, 17418410, 18003922 and 1 more]; MYCN (IntAct/DIP/BioGRID) [PMID 18003922, 20697349, 21123453]; MYH10 (BioGRID) [PMID 22266860]; MYH11 (BioGRID) [PMID 22266860]; MYH14 (BioGRID) [PMID 22266860]; MYH7B (BioGRID) [PMID 22266860]; MYH9 (BioGRID) [PMID 22266860]; MYL12A (BioGRID) [PMID 22266860]; MYL3 (BioGRID) [PMID 22266860]; MYL6B (BioGRID) [PMID 22266860]; MYL9 (BioGRID) [PMID 22266860]; MYO1B (BioGRID) [PMID 22266860]; MYO1C (BioGRID) [PMID 22266860]; MYO1E (BioGRID) [PMID 22266860]; MYO6 (BioGRID) [PMID 22266860]; MYOD1 (BioGRID/HPRD) [PMID 10082523]; MYOG (BioGRID/HPRD) [PMID 10082523]; NAB2 (BIND) [PMID 15550242]; NAP1L1 (IntAct/BioGRID) [PMID 20195357]; NCAM1 (BIND) [PMID 11988536]; NCAM2 (BIND) [PMID 14980218]; NCK1 (IntAct) [PMID 17474147]; NCL (BioGRID) [PMID 14623863].
SP1 interacts with NCOR1 (BIND/BioGRID/HPRD) [PMID 15531890, 15878880, 35831314]; NCOR2 (BIND/BioGRID/HPRD) [PMID 15531890, 15550242, 15878880, 35831314]; NDUFA3 (BIND) [PMID 15838506]; NEB (BioGRID) [PMID 22266860]; NEDD4L (BioGRID) [PMID 32724456]; NEPRO (IntAct/BioGRID) [PMID 20195357]; NF1 (HPRD) [PMID 11896613]; NF2 (BioGRID) [PMID 26549023]; NFKB1 (BioGRID) [PMID 7933095, 16740634, 18083845, 33572115]; NFKB2 (BioGRID) [PMID 7933095]; NFYA (BIND/BioGRID/HPRD) [PMID 10393239, 10446910, 15647279, 30392062]; NFYB (BioGRID/HPRD) [PMID 11022037, 20072153]; NFYC (IntAct/BioGRID) [PMID 20936779]; NKX3-1 (BioGRID) [PMID 16201967]; NOS3 (HPRD) [PMID 7541039]; NOTCH2 (BioGRID) [PMID 33961781]; NPM1 (BioGRID) [PMID 10361124, 18270252, 19074833, 19401466]; NPRL3 (BIND) [PMID 3040262]; NR2E1 (BioGRID) [PMID 20599619]; NR2F1 (BioGRID/HPRD) [PMID 9388268, 15849318]; NR2F6 (BIND) [PMID 15838506]; NR3C1 (BioGRID) [PMID 31182584]; NR5A1 (BioGRID/HPRD) [PMID 10919277]; NRIP1 (BIND) [PMID 14980218]; NTS (BIND) [PMID 15550242].
SP1 interacts with NUDC (BioGRID) [PMID 35831314]; NUP62 (BioGRID) [PMID 9407313]; NUP93 (IntAct/BioGRID) [PMID 35140242]; NUP98 (BIND) [PMID 11988536]; NUPR1 (BIND) [PMID 3040262]; NXF1 (BioGRID) [PMID 22658674]; OAZ1 (BIND) [PMID 15838506]; ODF2 (BioGRID) [PMID 22266860]; OGT (BioGRID/HPRD) [PMID 9343410, 35831314]; OSBP (IntAct) [PMID 20195357]; OSGEPL1 (BIND) [PMID 15780936]; OSTM1 (BIND) [PMID 11314031, 15674334]; OTUB2 (IntAct/BioGRID) [PMID 35140242]; PARP1 (BioGRID) [PMID 17961220]; PAXBP1 (BIND) [PMID 14980218]; PBK (BIND) [PMID 15674334]; PC (BIND) [PMID 11988536]; PCBP1 (BIND) [PMID 15780936]; PCDH7 (IntAct/BioGRID) [PMID 35140242]; PDE10A (BIND) [PMID 11314031, 15674334]; PENK (BIND) [PMID 15674334]; PER3 (HPRD) [PMID 7622044]; PFDN5 (BIND/BioGRID) [PMID 15550242, 18281035]; PGAP6 (BIND) [PMID 3040262]; PGR (BIND/IntAct/BioGRID) [PMID 15019994, 18202149, 21184768].
SP1 interacts with PHC2 (IntAct) [PMID 10976766]; PHOX2A (BioGRID) [PMID 17344216]; PIN1 (BIND/BioGRID) [PMID 15838506, 25398907]; PISD (BIND) [PMID 14980218]; PITRM1 (IntAct/BioGRID) [PMID 35140242]; PITX1 (BIND) [PMID 15960973]; PKD1 (BIND) [PMID 3040262]; PLEC (BioGRID) [PMID 22266860]; PLEKHA4 (BioGRID) [PMID 31091453]; PLEKHB1 (BIND) [PMID 11988536]; PML (BioGRID/HPRD) [PMID 9819401, 10361124, 18270252, 19401466, 21360626, 24728382]; PNKP (BIND) [PMID 15838506]; POGZ (IntAct/BioGRID/HPRD) [PMID 10976766]; POLR3K (BIND) [PMID 3040262]; POPDC2 (BIND) [PMID 15619633]; POTEE (BioGRID) [PMID 22266860]; POU2F1 (IntAct/BioGRID/HPRD) [PMID 8668525, 10976766, 19070619]; PPARA (BIND) [PMID 14980218]; PPARG (BioGRID) [PMID 18310298, 18509005, 20360975, 22282354, 24735796]; PPIG (IntAct/BioGRID) [PMID 20195357]; PPIL1 (BIND) [PMID 15780936]; PPP1R13L (BioGRID/HPRD) [PMID 12134007]; PPP6C (IntAct/BioGRID) [PMID 35140242]; PPP6R3 (IntAct/BioGRID) [PMID 35140242]; PRCP (BIND) [PMID 11988536].
SP1 interacts with PRICKLE4 (BIND) [PMID 11314031, 15674334]; PRKAR1A (BioGRID) [PMID 35831314]; PRKCD (BioGRID) [PMID 19169273, 21159880, 22496486]; PRKCZ (BioGRID) [PMID 16943418, 18258854]; PRKDC (BioGRID/HPRD) [PMID 8422676]; PRMT3 (HPRD) [PMID 10976766]; PRSS8 (BIND) [PMID 3040262]; PSCA (BIND) [PMID 15674334]; PSIP1 (BioGRID) [PMID 9885563]; PSMC4 (BIND) [PMID 15838506]; PSMC5 (BioGRID/HPRD) [PMID 10816420, 18572193]; PSMG1 (BIND) [PMID 14980218]; PTPA (BioGRID) [PMID 22266860]; PTPN4 (BIND) [PMID 15780936]; PTPRG (BIND) [PMID 15619633]; PURA (BioGRID/HPRD) [PMID 10457364]; PVT1 (BIND) [PMID 15674334]; PXK (BIND) [PMID 15619633]; PYGM (BIND) [PMID 11988536]; QPCTL (BIND) [PMID 15838506]; RAB44 (BIND) [PMID 15780936]; RAD51 (BioGRID) [PMID 18769160]; RARA (BIND/BioGRID/HPRD) [PMID 10361124, 18270252, 19074833, 19401466]; RARB (BIND) [PMID 15619633]; RASAL1 (BIND) [PMID 15550242].
SP1 interacts with RASGRP2 (BIND) [PMID 11988536]; RAX (BioGRID) [PMID 32641718]; RB1 (BioGRID/HPRD) [PMID 7732011, 10850422, 11158299, 11896613]; RBBP4 (BioGRID/HPRD) [PMID 12091390, 12943729, 35831314]; RBBP7 (BioGRID) [PMID 25885317, 35831314]; RBL1 (BIND/BioGRID/HPRD) [PMID 7565695, 11988536]; RBL2 (BIND) [PMID 15525513]; RBMS3 (BIND) [PMID 15619633]; RBPJ (BioGRID) [PMID 35831314]; RBSN (BIND) [PMID 15619633]; RCN2 (IntAct/BioGRID) [PMID 35140242]; RCOR1 (BioGRID) [PMID 35831314]; REL (BioGRID/HPRD) [PMID 7933095]; RELA (BIND/IntAct/BioGRID/HPRD) [PMID 7933095, 11988536, 12055073, 18249093, 19074833, 20385359 and 2 more]; REST (BioGRID) [PMID 15528196]; RHBDF1 (BIND) [PMID 3040262]; RIOK1 (BIND) [PMID 11314031, 15674334]; RNF19A (IntAct) [PMID 10976766]; RNF4 (BioGRID) [PMID 10617653, 21983342, 26511642, 34550526, 35124373]; RNGTT (BIND) [PMID 11314031, 15674334]; RORA (BioGRID) [PMID 14742449]; RPA1 (IntAct/BioGRID) [PMID 35140242]; RPL23A (BIND) [PMID 15619633]; RPL35 (IntAct/BioGRID) [PMID 35140242]; RPL39 (BIND) [PMID 11314031, 15674334].
SP1 interacts with RPRM (BIND) [PMID 15780936]; RPS10 (IntAct/BioGRID) [PMID 35140242]; RPS15 (IntAct/BioGRID) [PMID 35140242]; RPS19 (IntAct/BioGRID) [PMID 35140242]; RPS27A (DIP) [PMID 21555589]; RPS9 (BIND) [PMID 15838506]; RPSA (IntAct/BioGRID) [PMID 35140242]; RRM1 (BIND) [PMID 11988536]; RRM2B (BIND) [PMID 15674334]; RSF1 (BioGRID) [PMID 22266860]; RUNX1 (IntAct) [PMID 18519037]; RUNX1T1 (IntAct) [PMID 18519037]; RXRA (BioGRID/HPRD) [PMID 10361124, 18270252]; S1PR1 (IntAct) [PMID 20195357]; SAP130 (IntAct/BioGRID) [PMID 35140242]; SAP30 (BioGRID) [PMID 35831314]; SARS2 (BIND) [PMID 15838506]; SCARA5 (BIND) [PMID 15674334]; SCHIP1 (BIND) [PMID 15619633]; SEC63 (BIND) [PMID 11314031, 15674334]; SENP3 (BioGRID) [PMID 26511642]; SENP6 (IntAct/BioGRID) [PMID 20195357]; SF1 (BIND) [PMID 11988536]; SF3A1 (IntAct/HPRD) [PMID 10976766]; SFI1 (BIND) [PMID 14980218].
SP1 interacts with SFPQ (BioGRID) [PMID 19339282]; SGK1 (BIND) [PMID 11314031, 15674334]; SHC1 (HPRD) [PMID 7933095]; SHQ1 (BIND) [PMID 15619633]; SIGLEC12 (BIND) [PMID 15838506]; SIN3A (IntAct/BioGRID) [PMID 12670868, 15528196, 35831314]; SKP2 (BioGRID) [PMID 18769160]; SLC1A2 (BIND) [PMID 11988536]; SLC35F6 (BIND) [PMID 15780936]; SLC37A1 (BIND) [PMID 14980218]; SLC3A2 (BIND) [PMID 11988536]; SLC6A5 (BIND) [PMID 11988536]; SMAD2 (BioGRID/HPRD) [PMID 10878024, 11013220, 11114293, 15339794, 22227581]; SMAD3 (BioGRID/HPRD) [PMID 10878024, 11114293, 11432852, 12228247, 15242331, 15339794 and 5 more]; SMAD4 (IntAct/BioGRID/HPRD) [PMID 10878024, 11013220, 11114293, 11432852, 15242331, 15339794 and 4 more]; SMARCA4 (BIND/IntAct/BioGRID) [PMID 11018012, 12192045, 15317818, 15616580, 20969766]; SMARCA5 (BIND) [PMID 15616580]; SMARCC1 (BioGRID) [PMID 11018012]; SMARCC2 (BioGRID) [PMID 11018012]; SNAP29 (BIND) [PMID 14980218]; SNHG12 (BioGRID) [PMID 32641718]; SNRPA (BIND) [PMID 15838506]; SNRPD2 (BIND) [PMID 15838506]; SNRPF (BIND) [PMID 15550242]; SNX3 (BIND) [PMID 11314031, 15674334].
SP1 interacts with SOAT2 (BIND) [PMID 15550242]; SOCS6 (BioGRID) [PMID 28883622]; SOD1 (BIND) [PMID 14980218]; SOX10 (HPRD) [PMID 16582099]; SOX8 (HPRD) [PMID 16582099]; SP110 (BIND) [PMID 15780936]; SP2 (IntAct/BioGRID) [PMID 35140242]; SP3 (BioGRID/HPRD) [PMID 9329821, 10825178, 11517158, 12200149, 12414801, 15247906 and 2 more]; SP4 (HPRD) [PMID 7559627]; SPEG (BIND) [PMID 15780936]; SPEN (BioGRID) [PMID 35831314]; SPI1 (BIND) [PMID 11988536]; SPTBN4 (BIND) [PMID 15838506]; SRC (IntAct) [PMID 17474147]; SREBF1 (BioGRID/HPRD) [PMID 10224053, 10235267]; SREBF2 (IntAct/BioGRID/HPRD) [PMID 10976766, 20936779]; SRF (BioGRID) [PMID 10082523]; SRRT (BioGRID) [PMID 22266860]; SRY (BioGRID) [PMID 19661285]; SSB (BioGRID) [PMID 35831314]; SSBP1 (IntAct/BioGRID) [PMID 35140242]; SSR3 (BIND) [PMID 15619633]; SSRP1 (BIND) [PMID 15616580]; ST3GAL5 (BioGRID) [PMID 33961781]; STAR (BIND) [PMID 15674334].
SP1 interacts with STAT3 (IntAct/BioGRID) [PMID 16931573, 17471507, 19049975, 21184768, 24396070]; STAT5A (BIND) [PMID 15735688]; STK11IP (BIND) [PMID 15780936]; STRAP (BioGRID) [PMID 25483064]; SUB1 (BioGRID) [PMID 9885563, 23825960]; SUDS3 (BioGRID) [PMID 35831314]; SUMO1 (HPRD) [PMID 18572193]; SUMO2 (BioGRID) [PMID 32786267]; SUSD2 (BIND) [PMID 14980218]; SYK (BioGRID) [PMID 16288017]; SYNJ1 (BIND) [PMID 14980218]; SYT8 (BIND) [PMID 11988536]; TADA3 (BIND) [PMID 15619633]; TAF4 (BioGRID/HPRD) [PMID 9742090, 11988536]; TAF7 (DIP) [PMID 7824954]; TAL1 (BioGRID/HPRD) [PMID 12239153]; TBC1D17 (BIND) [PMID 15838506]; TBL1X (BioGRID) [PMID 35831314]; TBL1XR1 (BioGRID) [PMID 35831314]; TBP (BioGRID/HPRD) [PMID 12753906, 25363021]; TBX21 (IntAct/DIP/BioGRID) [PMID 17075044]; TBX3 (BIND) [PMID 15550242]; TBXA2R (BIND) [PMID 15838506]; TCN1 (BIND) [PMID 11988536]; TELO2 (BIND) [PMID 3040262].
SP1 interacts with TFAP2A (BioGRID) [PMID 15705965, 19074833, 22182699]; TFAP4 (IntAct/BioGRID) [PMID 19505873]; TFEB (BIND) [PMID 11314031, 15674334]; TFF1 (BIND) [PMID 14980218]; TFPT (BIND) [PMID 15838506]; TGFB1 (BIND) [PMID 15838506]; TGFBR2 (BIND) [PMID 15619633]; TIMELESS (BioGRID) [PMID 22266860]; TIMP3 (BIND) [PMID 14980218]; TLN1 (BioGRID) [PMID 35831314]; TLX3 (IntAct/BioGRID) [PMID 20211142]; TM4SF4 (BIND) [PMID 15619633]; TMEM237 (BioGRID) [PMID 35831314]; TMEM41B (BIND) [PMID 11988536]; TMEM50B (BIND) [PMID 14980218]; TNF (BIND) [PMID 11314031, 15674334]; TNFAIP3 (BIND) [PMID 11314031, 15674334]; TNFRSF10B (BIND) [PMID 15674334]; TNFRSF11A (BioGRID) [PMID 22266860]; TNRC6A (BIND) [PMID 3040262]; TNS1 (BIND) [PMID 15780936]; TOM1 (BIND) [PMID 14980218]; TOPBP1 (BIND) [PMID 15619633]; TP53 (BIND/IntAct/DIP/BioGRID/HPRD) [PMID 8463313, 9492043, 9685344, 11384995, 12665570, 15574328 and 15 more]; TP53I3 (BIND) [PMID 15780936].
SP1 interacts with TP53INP1 (BIND) [PMID 15674334]; TP73 (BioGRID) [PMID 15790310]; TPI1 (IntAct/BioGRID) [PMID 20195357]; TPM1 (BioGRID) [PMID 22266860]; TPM2 (BioGRID) [PMID 22266860]; TPM3 (BioGRID) [PMID 22266860]; TPM4 (BioGRID) [PMID 22266860]; TRERF1 (BIND) [PMID 11314031, 15674334]; TREX1 (BIND) [PMID 15619633]; TRIM25 (BioGRID) [PMID 32576271]; TRIM5 (BIND) [PMID 11988536]; TRIM55 (BIND) [PMID 15674334]; TRIM6 (BIND) [PMID 11988536]; TRIM67 (BioGRID) [PMID 36215168]; TSEN34 (BIND) [PMID 15838506]; TSGA10 (BIND) [PMID 15780936]; TSPAN32 (BIND) [PMID 11988536]; TSPO (BIND) [PMID 14980218]; TTN (BioGRID) [PMID 22266860]; TTYH1 (BIND) [PMID 15838506]; TUBA1A (IntAct/BioGRID) [PMID 29568061]; TUBA1B (BioGRID) [PMID 22266860]; TUBB3 (BioGRID) [PMID 22266860]; TUBB4A (BioGRID) [PMID 22266860]; TWNK (IntAct/BioGRID) [PMID 35140242].
SP1 interacts with UBA1 (BioGRID) [PMID 35831314]; UBA52 (DIP) [PMID 21555589]; UBB (DIP) [PMID 21555589]; UBC (IntAct/DIP) [PMID 21555589]; UBE2I (BIND) [PMID 3040262]; ULBP3 (BIND) [PMID 11314031, 15674334]; URB1 (BIND) [PMID 14980218]; URB1-AS1 (BIND) [PMID 14980218]; USP39 (IntAct/BioGRID) [PMID 20195357, 34197957]; USP7 (IntAct/BioGRID) [PMID 35140242]; UVRAG (BIND) [PMID 11988536]; VDR (BioGRID) [PMID 16883603]; VEGFA (BioGRID) [PMID 15342781]; VHL (BIND/BioGRID/HPRD) [PMID 9271438, 15619633, 17486080]; VIM (BioGRID) [PMID 22266860]; VPS13B (BIND) [PMID 15574328]; WDR5 (BioGRID) [PMID 35831314]; WEE1 (BIND) [PMID 11988536]; WNK1 (BIND) [PMID 15550242]; WRNIP1 (BIND) [PMID 11314031, 15674334]; WWP2 (BIND) [PMID 3040262]; XAB2 (BIND) [PMID 15838506]; XBP1 (BIND) [PMID 14980218]; XRCC6 (BIND) [PMID 14980218]; YWHAH (BIND) [PMID 14980218].
SP1 interacts with YY1 (BIND/DIP/BioGRID/HPRD) [PMID 8327494, 9278494, 10224053, 17556661, 17990281, 21335086]; ZBTB16 (IntAct/HPRD) [PMID 12004059, 20211142]; ZBTB2 (IntAct/BioGRID) [PMID 25609694]; ZBTB5 (BioGRID) [PMID 19491398]; ZBTB7A (BioGRID/HPRD) [PMID 12004059, 18368381, 33051436]; ZBTB7B (BioGRID) [PMID 17698844]; ZC3H18 (IntAct/BioGRID) [PMID 35140242]; ZDHHC5 (IntAct) [PMID 31402609]; ZFAT (BIND) [PMID 15674334]; ZNF146 (IntAct/BioGRID) [PMID 35140242]; ZNF148 (BioGRID) [PMID 10899165]; ZNF267 (BIND) [PMID 3040262]; ZNF302 (BIND) [PMID 15838506]; ZNF610 (BIND) [PMID 15838506]; ZNF613 (BIND) [PMID 15838506]; ZNF66 (IntAct/BioGRID) [PMID 35140242]; ZNF880 (BIND) [PMID 15838506]; ZPR1 (BIND) [PMID 11988536]; ZRANB1 (BioGRID) [PMID 34765294, 35944360].
SP1 is in a complex with ASH2L (CORUM) [PMID 12670868]; ATF7IP2 (CORUM) [PMID 15691849]; ESR1 (CORUM) [PMID 10681512]; HCFC1 (CORUM) [PMID 12670868]; HDAC1 (CORUM) [PMID 12670868]; HDAC2 (CORUM) [PMID 12670868]; HINT1 (CORUM) [PMID 19112177]; HSP90AA1 (CORUM) [PMID 12670868]; HSPA4 (CORUM) [PMID 12670868]; HSPA5 (CORUM) [PMID 12670868]; HSPA8 (CORUM) [PMID 12670868]; OGT (CORUM) [PMID 12670868]; RBBP4 (CORUM) [PMID 12670868]; RBBP7 (CORUM) [PMID 12670868]; SAP30 (CORUM) [PMID 12670868]; SETD1A (CORUM) [PMID 12670868]; SIN3A (CORUM) [PMID 12670868]; SIN3B (CORUM) [PMID 12670868]; SMAD3 (CORUM) [PMID 11432852]; SMAD4 (CORUM) [PMID 11432852]; SUDS3 (CORUM) [PMID 12670868]; TP53 (CORUM) [PMID 15674334]; WDR5 (CORUM) [PMID 12670868].